Organism: Homo sapiens
Source: Human Phenotype Ontology gene annotations

Genes with this phenotype in their diseases (2):
- IDH1 (isocitrate dehydrogenase (NADP(+)) 1): Metaphyseal chondromatosis with D-2-hydroxyglutaric aciduria (ORPHA:99646, occasional)
- COL2A1 (collagen type II alpha 1 chain): Spondylometaphyseal dysplasia, Schmidt type (ORPHA:93316, occasional)

Further genes annotated to more specific terms (4):
- LMX1B (LIM homeobox transcription factor 1 beta)
- DYM (dymeclin)
- GPX4 (glutathione peroxidase 4)
- PAM16 (presequence translocase associated motor 16)

Phenotype: Irregular iliac crest
Irregularity of the iliac crest, which is the superior border of the wing of the ilium.
Identifier: HP:0003796
Parent terms: is a Abnormal ilium morphology
Child terms with annotated genes: Iliac crest serration (3); Iliac horns (1)
